microRNA set: SBP2
Species: Homo sapiens
Database: miEAA, NPInter mature

microRNAs (2):
hsa-miR-142-3p, hsa-miR-155-3p
